Dom34-Hbs1 complex
Homo sapiens, Enrichr library Jensen COMPARTMENTS

Set type: proteins located in a subcellular compartment
Resource: http://compartments.jensenlab.org/

Genes (12):
- CNOT4 (CCR4-NOT transcription complex subunit 4)
- EEF1A1 (eukaryotic translation elongation factor 1 alpha 1)
- EEF2 (eukaryotic translation elongation factor 2)
- EIF2D (eukaryotic translation initiation factor 2D)
- ETF1 (eukaryotic translation termination factor 1)
- HBS1L (HBS1 like translational GTPase)
- ITPA (inosine triphosphatase)
- LTN1 (listerin E3 ubiquitin protein ligase 1)
- RACK1 (receptor for activated C kinase 1)
- SEC61A1 (SEC61 translocon subunit alpha 1)
- SLC17A5 (solute carrier family 17 member 5)
- TOMM40 (translocase of outer mitochondrial membrane 40)
